Organism: Homo sapiens
Source: Probes & Drugs

Targets (4):
- UBA2 (ubiquitin like modifier activating enzyme 2): biochemical pActivity 7.52; cellular pActivity 6.4
- SAE1 (SUMO1 activating enzyme subunit 1): biochemical pActivity 7.52; cellular pActivity 6.4
- UBA3 (ubiquitin like modifier activating enzyme 3): biochemical pActivity 6.26
- NAE1 (NEDD8 activating enzyme E1 subunit 1): biochemical pActivity 6.26

Compound: (S)-TAK-981
